Organism: Homo sapiens
Source: RegNetwork

Targets (3):
- ISL1 (ISL LIM homeobox 1)
- LDB1 (LIM domain binding 1)
- BMPR2 (bone morphogenetic protein receptor type 2)

Regulator: LMX1A (LIM homeobox transcription factor 1 alpha)
